# NF-kappaB p50/p65 complex

Organism: Bos taurus
Source: Gene Ontology annotations
Aspect: cellular component
Evidence codes: IBA biological aspect of ancestor; IEA electronic annotation

A heterodimer of NF-kappa B p50 and p65 subunits.

Genes annotated directly (2):
- NFKB1 (nuclear factor kappa B subunit 1): part of, IBA
- RELA (RELA proto-oncogene, NF-kB subunit): part of, IEA

Identifier: GO:0035525
Synonyms: NF-kappa B1/p65 complex; NF-kappa B1/RelA complex; NF-kappa p50/RelA complex
Parent terms: is a NF-kappaB complex
